GO term: glutamine-tRNA ligase activity
Species: Schizosaccharomyces pombe
Database: Gene Ontology annotations
Description: Catalysis of the reaction: ATP + L-glutamine + tRNA(Gln) = AMP + diphosphate + L-glutaminyl-tRNA(Gln).
Identifier: GO:0004819
Synonyms: glutaminyl-tRNA synthetase activity
Parent terms: is a aminoacyl-tRNA ligase activity
Aspect: molecular function
Evidence codes: IBA biological aspect of ancestor; IEA electronic annotation; ISS sequence or structural similarity

Genes annotated directly (1):
- qrs1 (glutaminyl--tRNA(Gln) ligase Qrs1): enables, IEA; ISS; IBA
